# UBE2I

Organism: Homo sapiens
Source: miEAA, NPInter precursor

microRNAs (2):
- hsa-mir-181c
- hsa-mir-181d
